sodium ion export from cell (GO:0036376)
Danio rerio, FishEnrichr library GO Biological Process 2018

Set type: genes annotated to a Gene Ontology biological process

Genes (11):
atp1a2a, atp1a3a, atp1b1a, atp1b2a, atp1b3a, atp1a1a, atp1a1b, atp1b2b, atp1b1b, atp1b4, atp1b3b
